Gene list: prl
Species: Homo sapiens
Database: Harmonizome dataset GeneRIF Biological Term Annotations
Description: prolactin. This gene encodes the anterior pituitary hormone prolactin. This secreted hormone is a growth regulator for many tissues, including cells of the immune system. It may also play a role in cell survival by suppressing apoptosis, and it is essential for lactation. Alternative splicing results in multiple transcript variants that encode the same protein. [provided by RefSeq, Aug 2011] (NCBI Entrez Gene Database, 5617)
Set type: biological term
Association: gene-biological term associations from literature-supported statements describing functions of genes
Measurement: association by literature curation

Genes (45):
- PKM (pyruvate kinase M1/2)
- IGF1R (insulin like growth factor 1 receptor)
- FOXO1 (forkhead box O1)
- TXNL1 (thioredoxin like 1)
- PTP4A3 (protein tyrosine phosphatase 4A3)
- CEBPB (CCAAT enhancer binding protein beta)
- RAC1 (Rac family small GTPase 1)
- PTPN11 (protein tyrosine phosphatase non-receptor type 11)
- IGFBP1 (insulin like growth factor binding protein 1)
- IL6 (interleukin 6)
- PTP4A2 (protein tyrosine phosphatase 4A2)
- DRD3 (dopamine receptor D3)
- TNF (tumor necrosis factor)
- TGFA (transforming growth factor alpha)
- PIK3CG (phosphatidylinositol-4,5-bisphosphate 3-kinase catalytic subunit gamma)
- GH1 (growth hormone 1)
- TGFB1 (transforming growth factor beta 1)
- MEN1 (menin 1)
- STAT3 (signal transducer and activator of transcription 3)
- STK11 (serine/threonine kinase 11)
- BMP1 (bone morphogenetic protein 1)
- SOD2 (superoxide dismutase 2)
- NRAS (NRAS proto-oncogene, GTPase)
- PTPN6 (protein tyrosine phosphatase non-receptor type 6)
- CHIT1 (chitinase 1)
- HOXA10 (homeobox A10)
- INHBA (inhibin subunit beta A)
- POMC (proopiomelanocortin)
- TIAM1 (TIAM Rac1 associated GEF 1)
- POU1F1 (POU class 1 homeobox 1)
- SOCS3 (suppressor of cytokine signaling 3)
- ABCG2 (ATP binding cassette subfamily G member 2 (JR blood group))
- DRD2 (dopamine receptor D2)
- TNFSF11 (TNF superfamily member 11)
- LEF1 (lymphoid enhancer binding factor 1)
- PTP4A1 (protein tyrosine phosphatase 4A1)
- HOXA11 (homeobox A11)
- STAT5B (signal transducer and activator of transcription 5B)
- PAK1 (p21 (RAC1) activated kinase 1)
- PRL (prolactin)
- MIR146A (microRNA 146a)
- STAT5A (signal transducer and activator of transcription 5A)
- NRG1 (neuregulin 1)
- PTK2B (protein tyrosine kinase 2 beta)
- PRLR (prolactin receptor)
